Organism: Caenorhabditis elegans
Source: Gene Ontology annotations
Aspect: molecular function
Evidence codes: EXP inferred from experiment; IBA biological aspect of ancestor; IDA direct assay; IEA electronic annotation

Genes annotated directly (3):
- acox-3: enables, IEA
- acox-1.1: enables, IDA PMID:25775534; IDA PMID:27551084; EXP PMID:29537254; IDA PMID:29863473; 2 more
- acox-1.2: enables, IDA PMID:27551084; IEA; IBA

Genes annotated directly: enables, IEA; IBA (4):
acox-1.3, acox-1.4, acox-1.5, acox-1.6

GO term: acyl-CoA oxidase activity
Catalysis of the reaction: a 2,3-saturated acyl-CoA + O2 = a (2E)-enoyl-CoA + H2O2.
Identifier: GO:0003997
Parent terms: is a oxidoreductase activity, acting on the CH-CH group of donors, oxygen as acceptor
Child terms with annotated genes: pristanoyl-CoA oxidase activity (1)
